Organism: Homo sapiens
Source: MSigDB 2026.2.Hs, GO molecular function

Members (28):
- ADCY1 (adenylate cyclase 1)
- ADCY10 (adenylate cyclase 10)
- ADCY2 (adenylate cyclase 2)
- ADCY3 (adenylate cyclase 3)
- ADCY4 (adenylate cyclase 4)
- ADCY5 (adenylate cyclase 5)
- ADCY6 (adenylate cyclase 6)
- ADCY7 (adenylate cyclase 7)
- ADCY8 (adenylate cyclase 8)
- ADCY9 (adenylate cyclase 9)
- CD38 (CD38 molecule)
- GUCY1A1 (guanylate cyclase 1 soluble subunit alpha 1)
- GUCY1A2 (guanylate cyclase 1 soluble subunit alpha 2)
- GUCY1B1 (guanylate cyclase 1 soluble subunit beta 1)
- GUCY2C (guanylate cyclase 2C)
- GUCY2D (guanylate cyclase 2D, retinal)
- GUCY2F (guanylate cyclase 2F, retinal)
- MOCS1 (molybdenum cofactor synthesis 1)
- NPR1 (natriuretic peptide receptor 1)
- NPR2 (natriuretic peptide receptor 2)
- RNASE1 (ribonuclease A family member 1, pancreatic)
- RNASE2 (ribonuclease A family member 2)
- RNASE4 (ribonuclease A family member 4)
- RNASE8 (ribonuclease A family member 8)
- RNASET2 (ribonuclease T2)
- TKFC (triokinase and FMN cyclase)
- TSEN2 (tRNA splicing endonuclease subunit 2)
- TSEN34 (tRNA splicing endonuclease subunit 34)

Gene set: GOMF_PHOSPHORUS_OXYGEN_LYASE_ACTIVITY
phosphorus-oxygen lyase activity
Exact source: GO:0016849
